Set: I cell disease
Species: Homo sapiens
Database: Enrichr library Rare Diseases AutoRIF ARCHS4 Predictions
Set type: genes associated with a disease
Resource: https://amp.pharm.mssm.edu/geneshot/

Genes (200):
ABCD1, ACP2, ACP5, ACSL1, ADAP2, AMPD3, ANXA11, AP5B1, ARAP1, ARHGAP31, ARHGEF11, ASAH1, BCL3, C1QA, C1QC, C3AR1, C5AR1, CAPG, CCR1, CCR5, CCRL2, CD14, CD163, CD4, CD63,
CD68, CD84, CEBPB, CH507-9B2.1, CHMP4B, CHST11, CLCN7, CMKLR1, CREG1, CSF1R, CTSA, CTSB, CTSD, CTSH, CTSL, CTSS, CTSZ, CXCL16, CYBB, CYFIP1, CYP27A1, DRAM1, EHBP1L1, EHD1, ELF4,
EMILIN2, ENG, FAM20C, FCER1G, FCGRT, FLVCR2, FOLR2, FOSL2, FPR3, FTH1, FTL, FUCA1, FURIN, GAA, GAK, GBA1, GM2A, GNS, GPNMB, GPR84, GRINA, GRN, HCK, HEXA, HEXB,
HMOX1, ICAM1, IER3, IFI30, IFNGR2, IGF2R, IL13RA1, IRAK2, IRF5, ITGAX, KCNK13, KCNQ1, LACTB, LAMP1, LGALS9, LGMN, LHFPL2, LILRB2, LILRB4, LILRB5, LITAF, LRP10, MAN2B1, MAPK13, MAPKAPK2,
METRNL, MGAT1, MMP19, MMP9, MOB3C, MSC, MVP, MYO9B, NAGLU, NCF2, NFKB2, NFKBIE, NINJ1, NPC2, NPL, NR1H3, NUCB1, OGFR, OSCAR, OSGIN1, PACSIN2, PFKFB3, PI4K2A, PIK3AP1, PIK3R5,
PILRA, PKD2L1, PLA2G7, PLAUR, PLEKHM2, PLEKHO2, PPARD, PRKCD, PSAP, RAB20, RAB5C, RAB7B, RAPGEF1, RELB, RNASE1, RNF19B, RXRA, SBNO2, SCPEP1, SDF4, SIGLEC1, SIGLEC9, SIRPA, SLAMF8, SLC15A3,
SLC36A1, SLC37A2, SLC43A2, SLC49A3, SLC7A7, SLC8B1, SLCO2B1, SPHK1, SPI1, SPSB1, SQOR, SQSTM1, SRC, SRXN1, STAB1, STAT6, STK40, STX11, SUSD6, TBC1D2, TBC1D2B, TBXAS1, TCIRG1, TEP1, TGOLN2,
TICAM1, TLN1, TLR2, TMBIM1, TMEM127, TMEM51, TNFAIP2, TNFRSF14, TNFRSF1A, TNFRSF1B, TNIP1, TNS3, TOM1, TPCN1, TPP1, TREM2, TRIM25, TYMP, TYROBP, UNC93B1, VASP, VSIG4, WDR81, ZC3H12A, ZDHHC5
